Disease: NEURODEVELOPMENTAL DISORDER WITH HYPOTONIA AND CHARACTERISTIC BRAIN ABNORMALITIES
Species: Rattus norvegicus
Database: Rat Genome Database disease ontology annotations
Description: This disease is an autosomal recessive disorder characterized by impaired intellectual development with striking radiologic abnormalities of the lateral ventricles.
Identifier: DOID:9007909
Synonyms: NEDHBA; SLC4A10-related condition; SLC4A10-related neurodevelopmental disorder
Parent terms: is a Neurodevelopmental Disorders; is a Nervous System Malformations
Evidence codes: ISO sequence orthology

Genes annotated directly (1):
- Slc4a10 (solute carrier family 4 member 10): ISO from OMIM; ISO from ClinVar PMID:25741868
